Organism: Saccharomyces cerevisiae
Source: YeastCyc, ConsensusPathDB

Genes (3):
- HOM6 (homoserine dehydrogenase)
- HOM2 (aspartate-semialdehyde dehydrogenase)
- HOM3 (aspartate kinase)

Pathway: homoserine biosynthesis
